GO term: AP-3 adaptor complex binding
Species: Gallus gallus
Database: Gene Ontology annotations
Description: Binding to an AP-3 adaptor complex. The AP-3 adaptor complex is a heterotetrameric AP-type membrane coat adaptor complex that consists of beta3, delta, mu3 and sigma3 subunits and is found associated with endosomal membranes. In at least humans, the AP-3 complex can be heterogeneric due to the existence of multiple subunit isoforms encoded by different genes (beta3A and beta3B, mu3A and mu3B, and sigma3A and sigma3B).
Identifier: GO:0035651
Parent terms: is a protein-containing complex binding
Aspect: molecular function
Evidence codes: IEA electronic annotation

Genes annotated directly: enables, IEA (16):
- AANAT (aralkylamine N-acetyltransferase)
- AP3B2 (adaptor related protein complex 3 beta 2 subunit)
- AP3D1 (adaptor related protein complex 3 delta 1 subunit)
- AP3M1 (adaptor related protein complex 3 mu 1 subunit)
- AP3M2 (adaptor related protein complex 3 mu 2 subunit)
- AP3S1 (adaptor related protein complex 3 sigma 1 subunit)
- BLOC1S5 (biogenesis of lysosomal organelles complex 1 subunit 5)
- BLOC1S6 (biogenesis of lysosomal organelles complex 1 subunit 6)
- HPS6 (HPS6, biogenesis of lysosomal organelles complex 2 subunit 3)
- HSP90B1 (heat shock protein 90 beta family member 1)
- HSPA8 (heat shock protein family A (Hsp70) member 8)
- PI4K2A (phosphatidylinositol 4-kinase type 2 alpha)
- RAB32 (RAB32, member RAS oncogene family)
- RAB38 (RAB38, member RAS oncogene family)
- SLC30A3 (solute carrier family 30 member 3)
- SYTL4 (synaptotagmin like 4)
